Organism: Homo sapiens
Source: Probes & Drugs

Targets (4):
- MMP1 (matrix metallopeptidase 1): biochemical pActivity 5.82
- MMP13 (matrix metallopeptidase 13): biochemical pActivity 9.3
- MMP3 (matrix metallopeptidase 3): biochemical pActivity 6.3
- MMP8 (matrix metallopeptidase 8): biochemical pActivity 8.4

Compound: PD180940
